Organism: Homo sapiens
Source: miEAA, miRTarBase mature

microRNAs (46):
hsa-let-7e-5p, hsa-miR-106a-5p, hsa-miR-1178-3p, hsa-miR-1247-3p, hsa-miR-1273h-5p, hsa-miR-1279, hsa-miR-149-3p, hsa-miR-16-5p, hsa-miR-17-5p, hsa-miR-1825, hsa-miR-20a-5p, hsa-miR-222-3p, hsa-miR-30b-3p, hsa-miR-30c-1-3p, hsa-miR-30c-2-3p, hsa-miR-3138, hsa-miR-335-3p, hsa-miR-3689a-3p, hsa-miR-3689b-3p, hsa-miR-3689c, hsa-miR-3689d, hsa-miR-4425, hsa-miR-4520-3p, hsa-miR-4524a-3p, hsa-miR-4661-3p,
hsa-miR-4728-5p, hsa-miR-4735-5p, hsa-miR-4775, hsa-miR-5007-3p, hsa-miR-505-5p, hsa-miR-5190, hsa-miR-590-3p, hsa-miR-6134, hsa-miR-6779-5p, hsa-miR-6780a-5p, hsa-miR-6785-5p, hsa-miR-6788-5p, hsa-miR-6799-5p, hsa-miR-6851-5p, hsa-miR-6883-5p, hsa-miR-7106-5p, hsa-miR-7973, hsa-miR-8071, hsa-miR-887-5p, hsa-miR-92a-3p, hsa-miR-941

microRNA set: PPP2R1A
